# NCOR1 (nuclear receptor corepressor 1) (part 3 of 7)

Organism: Homo sapiens
Source: GTRD 20.06
Method: at least one ChIP-seq meta-cluster of the factor in the promoter, -1000 to +100 bp from the transcription start site

Bound genes, continued:
ENSG00000228043, ENSG00000228065, ENSG00000228134, ENSG00000228141, ENSG00000228144, ENSG00000228146, ENSG00000228175, ENSG00000228191, ENSG00000228242, ENSG00000228261, ENSG00000228265, ENSG00000228274, ENSG00000228275, ENSG00000228285, ENSG00000228288, ENSG00000228293, ENSG00000228323, ENSG00000228327, ENSG00000228350, ENSG00000228360, ENSG00000228393, ENSG00000228404, ENSG00000228432, ENSG00000228481, ENSG00000228485,
ENSG00000228506, ENSG00000228507, ENSG00000228589, ENSG00000228624, ENSG00000228667, ENSG00000228687, ENSG00000228703, ENSG00000228709, ENSG00000228776, ENSG00000228782, ENSG00000228791, ENSG00000228801, ENSG00000228839, ENSG00000228903, ENSG00000228909, ENSG00000228917, ENSG00000228918, ENSG00000228956, ENSG00000228962, ENSG00000229017, ENSG00000229052, ENSG00000229112, ENSG00000229115, ENSG00000229140, ENSG00000229143,
ENSG00000229155, ENSG00000229167, ENSG00000229172, ENSG00000229186, ENSG00000229228, ENSG00000229289, ENSG00000229291, ENSG00000229388, ENSG00000229400, ENSG00000229401, ENSG00000229407, ENSG00000229409, ENSG00000229440, ENSG00000229473, ENSG00000229497, ENSG00000229498, ENSG00000229539, ENSG00000229593, ENSG00000229608, ENSG00000229609, ENSG00000229642, ENSG00000229647, ENSG00000229664, ENSG00000229666, ENSG00000229694,
ENSG00000229758, ENSG00000229766, ENSG00000229782, ENSG00000229786, ENSG00000229814, ENSG00000229862, ENSG00000229931, ENSG00000229947, ENSG00000229970, ENSG00000229988, ENSG00000229989, ENSG00000229999, ENSG00000230005, ENSG00000230021, ENSG00000230022, ENSG00000230061, ENSG00000230067, ENSG00000230091, ENSG00000230124, ENSG00000230138, ENSG00000230147, ENSG00000230155, ENSG00000230157, ENSG00000230184, ENSG00000230185,
ENSG00000230204, ENSG00000230258, ENSG00000230290, ENSG00000230310, ENSG00000230313, ENSG00000230323, ENSG00000230385, ENSG00000230400, ENSG00000230415, ENSG00000230438, ENSG00000230457, ENSG00000230459, ENSG00000230482, ENSG00000230485, ENSG00000230530, ENSG00000230551, ENSG00000230555, ENSG00000230585, ENSG00000230641, ENSG00000230647, ENSG00000230658, ENSG00000230695, ENSG00000230769, ENSG00000230832, ENSG00000230866,
ENSG00000230952, ENSG00000230955, ENSG00000230980, ENSG00000231004, ENSG00000231031, ENSG00000231032, ENSG00000231070, ENSG00000231086, ENSG00000231154, ENSG00000231158, ENSG00000231160, ENSG00000231162, ENSG00000231170, ENSG00000231188, ENSG00000231265, ENSG00000231294, ENSG00000231304, ENSG00000231334, ENSG00000231392, ENSG00000231395, ENSG00000231471, ENSG00000231513, ENSG00000231529, ENSG00000231566, ENSG00000231584,
ENSG00000231770, ENSG00000231793, ENSG00000231802, ENSG00000231840, ENSG00000231856, ENSG00000231881, ENSG00000231884, ENSG00000231905, ENSG00000231920, ENSG00000231933, ENSG00000231991, ENSG00000232022, ENSG00000232059, ENSG00000232065, ENSG00000232081, ENSG00000232098, ENSG00000232104, ENSG00000232185, ENSG00000232202, ENSG00000232218, ENSG00000232298, ENSG00000232305, ENSG00000232342, ENSG00000232369, ENSG00000232380,
ENSG00000232391, ENSG00000232412, ENSG00000232445, ENSG00000232480, ENSG00000232498, ENSG00000232504, ENSG00000232505, ENSG00000232624, ENSG00000232668, ENSG00000232696, ENSG00000232725, ENSG00000232734, ENSG00000232750, ENSG00000232756, ENSG00000232830, ENSG00000232855, ENSG00000232874, ENSG00000232875, ENSG00000232912, ENSG00000233008, ENSG00000233038, ENSG00000233058, ENSG00000233081, ENSG00000233098, ENSG00000233099,
ENSG00000233118, ENSG00000233203, ENSG00000233236, ENSG00000233246, ENSG00000233270, ENSG00000233396, ENSG00000233483, ENSG00000233487, ENSG00000233497, ENSG00000233509, ENSG00000233529, ENSG00000233531, ENSG00000233547, ENSG00000233626, ENSG00000233661, ENSG00000233672, ENSG00000233695, ENSG00000233703, ENSG00000233711, ENSG00000233766, ENSG00000233780, ENSG00000233797, ENSG00000233806, ENSG00000233825, ENSG00000233836,
ENSG00000233871, ENSG00000233885, ENSG00000233891, ENSG00000233902, ENSG00000233908, ENSG00000233937, ENSG00000233951, ENSG00000233975, ENSG00000233990, ENSG00000233995, ENSG00000234062, ENSG00000234076, ENSG00000234142, ENSG00000234159, ENSG00000234174, ENSG00000234193, ENSG00000234233, ENSG00000234323, ENSG00000234350, ENSG00000234354, ENSG00000234393, ENSG00000234494, ENSG00000234509, ENSG00000234614, ENSG00000234629,
ENSG00000234636, ENSG00000234648, ENSG00000234678, ENSG00000234690, ENSG00000234816, ENSG00000234862, ENSG00000234928, ENSG00000235013, ENSG00000235021, ENSG00000235035, ENSG00000235042, ENSG00000235058, ENSG00000235062, ENSG00000235083, ENSG00000235084, ENSG00000235151, ENSG00000235159, ENSG00000235189, ENSG00000235190, ENSG00000235214, ENSG00000235253, ENSG00000235280, ENSG00000235350, ENSG00000235354, ENSG00000235361,
ENSG00000235369, ENSG00000235415, ENSG00000235494, ENSG00000235501, ENSG00000235522, ENSG00000235549, ENSG00000235587, ENSG00000235619, ENSG00000235645, ENSG00000235674, ENSG00000235681, ENSG00000235689, ENSG00000235695, ENSG00000235748, ENSG00000235790, ENSG00000235847, ENSG00000235910, ENSG00000235926, ENSG00000235944, ENSG00000235945, ENSG00000235967, ENSG00000235988, ENSG00000235993, ENSG00000236008, ENSG00000236021,
ENSG00000236056, ENSG00000236060, ENSG00000236107, ENSG00000236146, ENSG00000236153, ENSG00000236164, ENSG00000236200, ENSG00000236208, ENSG00000236255, ENSG00000236269, ENSG00000236278, ENSG00000236307, ENSG00000236333, ENSG00000236349, ENSG00000236365, ENSG00000236409, ENSG00000236420, ENSG00000236445, ENSG00000236456, ENSG00000236514, ENSG00000236519, ENSG00000236527, ENSG00000236540, ENSG00000236591, ENSG00000236617,
ENSG00000236643, ENSG00000236648, ENSG00000236677, ENSG00000236713, ENSG00000236741, ENSG00000236751, ENSG00000236807, ENSG00000236813, ENSG00000236818, ENSG00000236822, ENSG00000236848, ENSG00000236894, ENSG00000236911, ENSG00000236953, ENSG00000237004, ENSG00000237021, ENSG00000237042, ENSG00000237054, ENSG00000237073, ENSG00000237118, ENSG00000237130, ENSG00000237137, ENSG00000237138, ENSG00000237173, ENSG00000237265,
ENSG00000237273, ENSG00000237276, ENSG00000237298, ENSG00000237301, ENSG00000237352, ENSG00000237380, ENSG00000237436, ENSG00000237494, ENSG00000237499, ENSG00000237517, ENSG00000237525, ENSG00000237529, ENSG00000237643, ENSG00000237655, ENSG00000237668, ENSG00000237747, ENSG00000237753, ENSG00000237775, ENSG00000237797, ENSG00000237831, ENSG00000237864, ENSG00000237874, ENSG00000237938, ENSG00000237945, ENSG00000237947,
ENSG00000237978, ENSG00000237980, ENSG00000238045, ENSG00000238049, ENSG00000238058, ENSG00000238063, ENSG00000238123, ENSG00000238132, ENSG00000238166, ENSG00000238199, ENSG00000238231, ENSG00000238268, ENSG00000238287, ENSG00000238290, ENSG00000238344, ENSG00000238755, ENSG00000239293, ENSG00000239332, ENSG00000239395, ENSG00000239405, ENSG00000239500, ENSG00000239523, ENSG00000239552, ENSG00000239569, ENSG00000239911,
ENSG00000239969, ENSG00000239985, ENSG00000239995, ENSG00000240050, ENSG00000240419, ENSG00000240489, ENSG00000240490, ENSG00000240535, ENSG00000240790, ENSG00000240875, ENSG00000241035, ENSG00000241103, ENSG00000241134, ENSG00000241146, ENSG00000241411, ENSG00000241456, ENSG00000241556, ENSG00000241690, ENSG00000241888, ENSG00000241907, ENSG00000241975, ENSG00000241990, ENSG00000242041, ENSG00000242073, ENSG00000242097,
ENSG00000242111, ENSG00000242142, ENSG00000242154, ENSG00000242162, ENSG00000242242, ENSG00000242307, ENSG00000242308, ENSG00000242337, ENSG00000242366, ENSG00000242444, ENSG00000242531, ENSG00000242759, ENSG00000242797, ENSG00000243024, ENSG00000243193, ENSG00000243243, ENSG00000243276, ENSG00000243280, ENSG00000243479, ENSG00000243491, ENSG00000243494, ENSG00000243501, ENSG00000243583, ENSG00000243609, ENSG00000243680,
ENSG00000243721, ENSG00000243766, ENSG00000243832, ENSG00000244036, ENSG00000244039, ENSG00000244086, ENSG00000244142, ENSG00000244153, ENSG00000244167, ENSG00000244193, ENSG00000244199, ENSG00000244239, ENSG00000244255, ENSG00000244265, ENSG00000244286, ENSG00000244300, ENSG00000244301, ENSG00000244513, ENSG00000244541, ENSG00000244560, ENSG00000244573, ENSG00000244619, ENSG00000244627, ENSG00000244649, ENSG00000244652,
ENSG00000244879, ENSG00000245059, ENSG00000245112, ENSG00000245281, ENSG00000245322, ENSG00000245468, ENSG00000245526, ENSG00000245552, ENSG00000245694, ENSG00000245750, ENSG00000245904, ENSG00000245910, ENSG00000245958, ENSG00000246095, ENSG00000246250, ENSG00000246263, ENSG00000246283, ENSG00000246323, ENSG00000246560, ENSG00000246877, ENSG00000246889, ENSG00000247199, ENSG00000247317, ENSG00000247324, ENSG00000247699,
ENSG00000247735, ENSG00000247844, ENSG00000247853, ENSG00000247903, ENSG00000248015, ENSG00000248050, ENSG00000248092, ENSG00000248101, ENSG00000248121, ENSG00000248222, ENSG00000248235, ENSG00000248275, ENSG00000248278, ENSG00000248444, ENSG00000248448, ENSG00000248459, ENSG00000248503, ENSG00000248538, ENSG00000248539, ENSG00000248546, ENSG00000248587, ENSG00000248640, ENSG00000248668, ENSG00000248682, ENSG00000248692,
ENSG00000248693, ENSG00000248727, ENSG00000248770, ENSG00000248807, ENSG00000248884, ENSG00000248925, ENSG00000248930, ENSG00000248942, ENSG00000248949, ENSG00000248966, ENSG00000248993, ENSG00000248996, ENSG00000249014, ENSG00000249047, ENSG00000249049, ENSG00000249069, ENSG00000249084, ENSG00000249085, ENSG00000249112, ENSG00000249141, ENSG00000249189, ENSG00000249240, ENSG00000249249, ENSG00000249284, ENSG00000249307,
ENSG00000249345, ENSG00000249372, ENSG00000249406, ENSG00000249412, ENSG00000249421, ENSG00000249494, ENSG00000249539, ENSG00000249572, ENSG00000249590, ENSG00000249601, ENSG00000249669, ENSG00000249673, ENSG00000249738, ENSG00000249740, ENSG00000249755, ENSG00000249846, ENSG00000249876, ENSG00000249881, ENSG00000249888, ENSG00000249898, ENSG00000249947, ENSG00000249965, ENSG00000249986, ENSG00000249996, ENSG00000250031,
ENSG00000250048, ENSG00000250061, ENSG00000250105, ENSG00000250129, ENSG00000250159, ENSG00000250222, ENSG00000250264, ENSG00000250282, ENSG00000250299, ENSG00000250309, ENSG00000250339, ENSG00000250343, ENSG00000250344, ENSG00000250496, ENSG00000250508, ENSG00000250519, ENSG00000250522, ENSG00000250563, ENSG00000250600, ENSG00000250603, ENSG00000250613, ENSG00000250622, ENSG00000250634, ENSG00000250644, ENSG00000250654,
ENSG00000250727, ENSG00000250826, ENSG00000250910, ENSG00000250933, ENSG00000250938, ENSG00000250986, ENSG00000251003, ENSG00000251015, ENSG00000251026, ENSG00000251118, ENSG00000251131, ENSG00000251151, ENSG00000251161, ENSG00000251209, ENSG00000251279, ENSG00000251298, ENSG00000251396, ENSG00000251418, ENSG00000251445, ENSG00000251447, ENSG00000251453, ENSG00000251516, ENSG00000251535, ENSG00000251537, ENSG00000251552,
ENSG00000251675, ENSG00000251685, ENSG00000252139, ENSG00000252211, ENSG00000252408, ENSG00000252839, ENSG00000253111, ENSG00000253133, ENSG00000253172, ENSG00000253186, ENSG00000253196, ENSG00000253227, ENSG00000253257, ENSG00000253320, ENSG00000253348, ENSG00000253374, ENSG00000253390, ENSG00000253394, ENSG00000253395, ENSG00000253415, ENSG00000253445, ENSG00000253456, ENSG00000253477, ENSG00000253483, ENSG00000253549,
ENSG00000253552, ENSG00000253582, ENSG00000253603, ENSG00000253618, ENSG00000253630, ENSG00000253633, ENSG00000253669, ENSG00000253695, ENSG00000253720, ENSG00000253817, ENSG00000253823, ENSG00000253852, ENSG00000253889, ENSG00000253908, ENSG00000253917, ENSG00000253921, ENSG00000253981, ENSG00000254010, ENSG00000254064, ENSG00000254067, ENSG00000254114, ENSG00000254119, ENSG00000254131, ENSG00000254192, ENSG00000254197,
ENSG00000254233, ENSG00000254265, ENSG00000254271, ENSG00000254275, ENSG00000254286, ENSG00000254308, ENSG00000254352, ENSG00000254427, ENSG00000254454, ENSG00000254483, ENSG00000254536, ENSG00000254554, ENSG00000254633, ENSG00000254635, ENSG00000254678, ENSG00000254687, ENSG00000254699, ENSG00000254732, ENSG00000254762, ENSG00000254779, ENSG00000254786, ENSG00000254791, ENSG00000254854, ENSG00000254860, ENSG00000254929,
ENSG00000254966, ENSG00000254973, ENSG00000254979, ENSG00000255027, ENSG00000255045, ENSG00000255050, ENSG00000255054, ENSG00000255057, ENSG00000255073, ENSG00000255104, ENSG00000255115, ENSG00000255121, ENSG00000255136, ENSG00000255139, ENSG00000255145, ENSG00000255159, ENSG00000255182, ENSG00000255198, ENSG00000255234, ENSG00000255236, ENSG00000255239, ENSG00000255254, ENSG00000255267, ENSG00000255292, ENSG00000255339,
ENSG00000255400, ENSG00000255401, ENSG00000255432, ENSG00000255471, ENSG00000255504, ENSG00000255507, ENSG00000255508, ENSG00000255513, ENSG00000255517, ENSG00000255518, ENSG00000255533, ENSG00000255539, ENSG00000255552, ENSG00000255568, ENSG00000255585, ENSG00000255606, ENSG00000255641, ENSG00000255663, ENSG00000255679, ENSG00000255730, ENSG00000255819, ENSG00000255823, ENSG00000255835, ENSG00000255864, ENSG00000255872,
ENSG00000255921, ENSG00000255966, ENSG00000255992, ENSG00000256007, ENSG00000256028, ENSG00000256073, ENSG00000256083, ENSG00000256098, ENSG00000256100, ENSG00000256128, ENSG00000256159, ENSG00000256164, ENSG00000256196, ENSG00000256206, ENSG00000256209, ENSG00000256371, ENSG00000256372, ENSG00000256377, ENSG00000256407, ENSG00000256464, ENSG00000256500, ENSG00000256514, ENSG00000256566, ENSG00000256591, ENSG00000256594,
ENSG00000256627, ENSG00000256632, ENSG00000256643, ENSG00000256646, ENSG00000256742, ENSG00000256804, ENSG00000256825, ENSG00000256861, ENSG00000256948, ENSG00000256950, ENSG00000256963, ENSG00000256966, ENSG00000256982, ENSG00000257052, ENSG00000257065, ENSG00000257126, ENSG00000257129, ENSG00000257135, ENSG00000257155, ENSG00000257221, ENSG00000257231, ENSG00000257287, ENSG00000257303, ENSG00000257327, ENSG00000257341,
ENSG00000257345, ENSG00000257355, ENSG00000257359, ENSG00000257379, ENSG00000257414, ENSG00000257433, ENSG00000257477, ENSG00000257488, ENSG00000257489, ENSG00000257512, ENSG00000257545, ENSG00000257674, ENSG00000257683, ENSG00000257718, ENSG00000257723, ENSG00000257800, ENSG00000257818, ENSG00000257820, ENSG00000257839, ENSG00000257878, ENSG00000257883, ENSG00000257921, ENSG00000257953, ENSG00000257986, ENSG00000258017,
ENSG00000258018, ENSG00000258048, ENSG00000258051, ENSG00000258072, ENSG00000258082, ENSG00000258086, ENSG00000258091, ENSG00000258101, ENSG00000258125, ENSG00000258128, ENSG00000258186, ENSG00000258202, ENSG00000258212, ENSG00000258224, ENSG00000258230, ENSG00000258256, ENSG00000258285, ENSG00000258288, ENSG00000258311, ENSG00000258325, ENSG00000258332, ENSG00000258384, ENSG00000258404, ENSG00000258411, ENSG00000258446,
ENSG00000258457, ENSG00000258465, ENSG00000258466, ENSG00000258476, ENSG00000258493, ENSG00000258504, ENSG00000258527, ENSG00000258529, ENSG00000258539, ENSG00000258542, ENSG00000258568, ENSG00000258569, ENSG00000258615, ENSG00000258620, ENSG00000258623, ENSG00000258633, ENSG00000258647, ENSG00000258653, ENSG00000258655, ENSG00000258658, ENSG00000258668, ENSG00000258674, ENSG00000258677, ENSG00000258691, ENSG00000258704,
ENSG00000258711, ENSG00000258743, ENSG00000258748, ENSG00000258765, ENSG00000258777, ENSG00000258790, ENSG00000258881, ENSG00000258897, ENSG00000258924, ENSG00000258941, ENSG00000258957, ENSG00000258971, ENSG00000258999, ENSG00000259003, ENSG00000259053, ENSG00000259054, ENSG00000259060, ENSG00000259066, ENSG00000259080, ENSG00000259088, ENSG00000259115, ENSG00000259130, ENSG00000259132, ENSG00000259164, ENSG00000259171,
ENSG00000259215, ENSG00000259235, ENSG00000259242, ENSG00000259251, ENSG00000259273, ENSG00000259316, ENSG00000259319, ENSG00000259339, ENSG00000259347, ENSG00000259349, ENSG00000259354, ENSG00000259370, ENSG00000259375, ENSG00000259405, ENSG00000259409, ENSG00000259459, ENSG00000259467, ENSG00000259498, ENSG00000259521, ENSG00000259522, ENSG00000259529, ENSG00000259555, ENSG00000259577, ENSG00000259579, ENSG00000259595,
ENSG00000259609, ENSG00000259635, ENSG00000259637, ENSG00000259641, ENSG00000259664, ENSG00000259685, ENSG00000259687, ENSG00000259699, ENSG00000259700, ENSG00000259709, ENSG00000259712, ENSG00000259738, ENSG00000259775, ENSG00000259784, ENSG00000259786, ENSG00000259788, ENSG00000259826, ENSG00000259827, ENSG00000259832, ENSG00000259843, ENSG00000259846, ENSG00000259863, ENSG00000259867, ENSG00000259899, ENSG00000259943,
ENSG00000259953, ENSG00000260000, ENSG00000260007, ENSG00000260018, ENSG00000260081, ENSG00000260093, ENSG00000260101, ENSG00000260156, ENSG00000260157, ENSG00000260170, ENSG00000260173, ENSG00000260186, ENSG00000260213, ENSG00000260219, ENSG00000260249, ENSG00000260261, ENSG00000260274, ENSG00000260281, ENSG00000260285, ENSG00000260290, ENSG00000260338, ENSG00000260342, ENSG00000260350, ENSG00000260352, ENSG00000260395,
ENSG00000260404, ENSG00000260430, ENSG00000260475, ENSG00000260479, ENSG00000260488, ENSG00000260493, ENSG00000260498, ENSG00000260519, ENSG00000260526, ENSG00000260537, ENSG00000260549, ENSG00000260565, ENSG00000260572, ENSG00000260608, ENSG00000260641, ENSG00000260657, ENSG00000260669, ENSG00000260678, ENSG00000260729, ENSG00000260735, ENSG00000260742, ENSG00000260774, ENSG00000260778, ENSG00000260782, ENSG00000260803,
ENSG00000260806, ENSG00000260851, ENSG00000260870, ENSG00000260887, ENSG00000260892, ENSG00000260924, ENSG00000260927, ENSG00000260976, ENSG00000260992, ENSG00000261002, ENSG00000261029, ENSG00000261067, ENSG00000261071, ENSG00000261092, ENSG00000261147, ENSG00000261202, ENSG00000261215, ENSG00000261220, ENSG00000261226, ENSG00000261227, ENSG00000261235, ENSG00000261239, ENSG00000261242, ENSG00000261348, ENSG00000261416,
ENSG00000261420, ENSG00000261423, ENSG00000261431, ENSG00000261437, ENSG00000261459, ENSG00000261471, ENSG00000261485, ENSG00000261487, ENSG00000261514, ENSG00000261553, ENSG00000261574, ENSG00000261575, ENSG00000261595, ENSG00000261604, ENSG00000261637, ENSG00000261645, ENSG00000261672, ENSG00000261717, ENSG00000261725, ENSG00000261761, ENSG00000261832, ENSG00000261863, ENSG00000261884, ENSG00000261886, ENSG00000262001,
ENSG00000262099, ENSG00000262294, ENSG00000262302, ENSG00000262304, ENSG00000262333, ENSG00000262352, ENSG00000262481, ENSG00000262560, ENSG00000262587, ENSG00000262633, ENSG00000262651, ENSG00000262660, ENSG00000262728, ENSG00000262772, ENSG00000262801, ENSG00000262879, ENSG00000262903, ENSG00000262962, ENSG00000263020, ENSG00000263063, ENSG00000263154, ENSG00000263212, ENSG00000263293, ENSG00000263307, ENSG00000263312,
ENSG00000263345, ENSG00000263370, ENSG00000263585, ENSG00000263648, ENSG00000263709, ENSG00000263809, ENSG00000263884, ENSG00000263917, ENSG00000263963, ENSG00000264057, ENSG00000264070, ENSG00000264148, ENSG00000264187, ENSG00000264189, ENSG00000264289, ENSG00000264300, ENSG00000264538, ENSG00000264545, ENSG00000264589, ENSG00000264630, ENSG00000264668, ENSG00000264772, ENSG00000264834, ENSG00000264920, ENSG00000264943,
ENSG00000265008, ENSG00000265015, ENSG00000265028, ENSG00000265118, ENSG00000265136, ENSG00000265257, ENSG00000265261, ENSG00000265313, ENSG00000265342, ENSG00000265401, ENSG00000265451, ENSG00000265758, ENSG00000265818, ENSG00000265888, ENSG00000266036, ENSG00000266149, ENSG00000266155, ENSG00000266202, ENSG00000266397, ENSG00000266441, ENSG00000266501, ENSG00000266673, ENSG00000266824, ENSG00000266865, ENSG00000266891,
ENSG00000266904, ENSG00000266906, ENSG00000266913, ENSG00000266920, ENSG00000266923, ENSG00000266929, ENSG00000266933, ENSG00000266950, ENSG00000266955, ENSG00000266969, ENSG00000267001, ENSG00000267002, ENSG00000267022, ENSG00000267032, ENSG00000267059, ENSG00000267097, ENSG00000267110, ENSG00000267120, ENSG00000267121, ENSG00000267140, ENSG00000267142, ENSG00000267144, ENSG00000267147, ENSG00000267157, ENSG00000267173,
ENSG00000267174, ENSG00000267179, ENSG00000267184, ENSG00000267228, ENSG00000267261, ENSG00000267265, ENSG00000267268, ENSG00000267278, ENSG00000267280, ENSG00000267299, ENSG00000267303, ENSG00000267312, ENSG00000267314, ENSG00000267321, ENSG00000267322, ENSG00000267334, ENSG00000267335, ENSG00000267340, ENSG00000267375, ENSG00000267385, ENSG00000267395, ENSG00000267416, ENSG00000267417, ENSG00000267422, ENSG00000267436,
ENSG00000267475, ENSG00000267477, ENSG00000267519, ENSG00000267530, ENSG00000267552, ENSG00000267561, ENSG00000267570, ENSG00000267583, ENSG00000267594, ENSG00000267598, ENSG00000267618, ENSG00000267623, ENSG00000267628, ENSG00000267654, ENSG00000267676, ENSG00000267699, ENSG00000267712, ENSG00000267737, ENSG00000267740, ENSG00000267750, ENSG00000267751, ENSG00000267760, ENSG00000267764, ENSG00000267797, ENSG00000267827,
ENSG00000267852, ENSG00000267858, ENSG00000267905, ENSG00000267952, ENSG00000267986, ENSG00000267990, ENSG00000268061, ENSG00000268133, ENSG00000268157, ENSG00000268173, ENSG00000268186, ENSG00000268205, ENSG00000268230, ENSG00000268266, ENSG00000268267, ENSG00000268279, ENSG00000268364, ENSG00000268400, ENSG00000268510, ENSG00000268643, ENSG00000268744, ENSG00000268750, ENSG00000268784, ENSG00000268790, ENSG00000268804,
ENSG00000268849, ENSG00000268858, ENSG00000268870, ENSG00000268889, ENSG00000269009, ENSG00000269026, ENSG00000269038, ENSG00000269054, ENSG00000269107, ENSG00000269139, ENSG00000269145, ENSG00000269181, ENSG00000269243, ENSG00000269274, ENSG00000269303, ENSG00000269307, ENSG00000269352, ENSG00000269385, ENSG00000269388, ENSG00000269403, ENSG00000269514, ENSG00000269533, ENSG00000269546, ENSG00000269580, ENSG00000269584,
ENSG00000269588, ENSG00000269590, ENSG00000269721, ENSG00000269737, ENSG00000269749, ENSG00000269755, ENSG00000269806, ENSG00000269859, ENSG00000269921, ENSG00000269961, ENSG00000269968, ENSG00000270024, ENSG00000270069, ENSG00000270136, ENSG00000270177, ENSG00000270204, ENSG00000270243, ENSG00000270252, ENSG00000270259, ENSG00000270269, ENSG00000270316, ENSG00000270317, ENSG00000270332, ENSG00000270344, ENSG00000270382,
ENSG00000270393, ENSG00000270419, ENSG00000270433, ENSG00000270441, ENSG00000270512, ENSG00000270560, ENSG00000270562, ENSG00000270578, ENSG00000270604, ENSG00000270605, ENSG00000270612, ENSG00000270673, ENSG00000270702, ENSG00000270708, ENSG00000270710, ENSG00000270711, ENSG00000270729, ENSG00000270761, ENSG00000270764, ENSG00000270775, ENSG00000270798, ENSG00000270807, ENSG00000270839, ENSG00000270876, ENSG00000270890,
ENSG00000270917, ENSG00000270954, ENSG00000271002, ENSG00000271013, ENSG00000271018, ENSG00000271040, ENSG00000271099, ENSG00000271109, ENSG00000271119, ENSG00000271200, ENSG00000271220, ENSG00000271284, ENSG00000271299, ENSG00000271315, ENSG00000271335, ENSG00000271343, ENSG00000271361, ENSG00000271380, ENSG00000271404, ENSG00000271428, ENSG00000271430, ENSG00000271443, ENSG00000271457, ENSG00000271482, ENSG00000271500,
ENSG00000271538, ENSG00000271609, ENSG00000271680, ENSG00000271698, ENSG00000271714, ENSG00000271741, ENSG00000271784, ENSG00000271849, ENSG00000271853, ENSG00000271855, ENSG00000271857, ENSG00000271888, ENSG00000271918, ENSG00000271938, ENSG00000271949, ENSG00000271980, ENSG00000271991, ENSG00000272068, ENSG00000272081, ENSG00000272086, ENSG00000272104, ENSG00000272145, ENSG00000272146, ENSG00000272162, ENSG00000272172,
ENSG00000272192, ENSG00000272195, ENSG00000272205, ENSG00000272269, ENSG00000272273, ENSG00000272277, ENSG00000272346, ENSG00000272384, ENSG00000272410, ENSG00000272438, ENSG00000272455, ENSG00000272459, ENSG00000272502, ENSG00000272523, ENSG00000272524, ENSG00000272525, ENSG00000272556, ENSG00000272562, ENSG00000272617, ENSG00000272645, ENSG00000272647, ENSG00000272657, ENSG00000272662, ENSG00000272663, ENSG00000272677,
ENSG00000272692, ENSG00000272693, ENSG00000272721, ENSG00000272734, ENSG00000272741, ENSG00000272752, ENSG00000272762, ENSG00000272772, ENSG00000272801, ENSG00000272822, ENSG00000272834, ENSG00000272853, ENSG00000272869, ENSG00000272888, ENSG00000272894, ENSG00000272896, ENSG00000272911, ENSG00000272916, ENSG00000272921, ENSG00000272931, ENSG00000272933, ENSG00000272969, ENSG00000272980, ENSG00000272994, ENSG00000273004,
ENSG00000273015, ENSG00000273025, ENSG00000273049, ENSG00000273062, ENSG00000273084, ENSG00000273106, ENSG00000273129, ENSG00000273154, ENSG00000273155, ENSG00000273171, ENSG00000273179, ENSG00000273184, ENSG00000273189, ENSG00000273217, ENSG00000273244, ENSG00000273249, ENSG00000273257, ENSG00000273259, ENSG00000273269, ENSG00000273270, ENSG00000273297, ENSG00000273299, ENSG00000273331, ENSG00000273341, ENSG00000273345,
ENSG00000273432, ENSG00000273433, ENSG00000273472, ENSG00000273485, ENSG00000273537, ENSG00000273571, ENSG00000273596, ENSG00000273637, ENSG00000273654, ENSG00000273674, ENSG00000273677, ENSG00000273712, ENSG00000273734, ENSG00000273782, ENSG00000273812, ENSG00000273870, ENSG00000273885, ENSG00000273933, ENSG00000273961, ENSG00000274086, ENSG00000274259, ENSG00000274265, ENSG00000274322, ENSG00000274356, ENSG00000274430,
ENSG00000274562, ENSG00000274605, ENSG00000274606, ENSG00000274637, ENSG00000274760, ENSG00000274798, ENSG00000274823, ENSG00000274874, ENSG00000274878, ENSG00000274903, ENSG00000274915, ENSG00000274922, ENSG00000274923, ENSG00000274934, ENSG00000274944, ENSG00000275146, ENSG00000275198, ENSG00000275201, ENSG00000275294, ENSG00000275395, ENSG00000275406, ENSG00000275437, ENSG00000275468, ENSG00000275559, ENSG00000275613,
ENSG00000275630, ENSG00000275645, ENSG00000275646, ENSG00000275674, ENSG00000275772, ENSG00000275871, ENSG00000275944, ENSG00000275945, ENSG00000275948, ENSG00000275981, ENSG00000276058, ENSG00000276074, ENSG00000276087, ENSG00000276089, ENSG00000276116, ENSG00000276229, ENSG00000276362, ENSG00000276388, ENSG00000276418, ENSG00000276470, ENSG00000276496, ENSG00000276530, ENSG00000276538, ENSG00000276609, ENSG00000276730,
ENSG00000276763, ENSG00000276784, ENSG00000276805, ENSG00000276940, ENSG00000276991, ENSG00000277072, ENSG00000277099, ENSG00000277108, ENSG00000277142, ENSG00000277269, ENSG00000277311, ENSG00000277324, ENSG00000277444, ENSG00000277447, ENSG00000277460, ENSG00000277465, ENSG00000277479, ENSG00000277496, ENSG00000277502, ENSG00000277511, ENSG00000277524, ENSG00000277553, ENSG00000277583, ENSG00000277599, ENSG00000277602
